pontocerebellar hypoplasia type 7
Homo sapiens, Alliance of Genome Resources disease annotations

A pontocerebellar hypoplasia that is characterized by delayed psychomotor development, hypotonia, gonadal abnormalities and respiratory failure, has material basis in autosomal recessive mutation in the TOE1 gene.

Identifier: DOID:0060276
Synonyms: PCH7
Parent terms: is a pontocerebellar hypoplasia
Evidence codes: IAGP association of genotype and phenotype

Associated genes (1):
- TOE1 (target of EGR1, exonuclease): implicated, IAGP
